Pdf neuron close to tritocerebrum
Drosophila melanogaster, Alliance of Genome Resources curated wild-type expression

Neuron with its soma located anteroventrally in the adult tritocerebrum that expresses Pdf (FBgn0023178) strongly until 24hrs after eclosion, after which Pdf immunoreactivity in the soma disappears (Helfrich-Forster, 1997). Within 2-4 days post-eclosion, Pdf immunoreactivity is also lost from the arborizations (Helfrich-Forster, 1997). There are 1-2 bilateral pairs of these in the pharate and newly-eclosed adult (Selcho et al., 2018). They arborize in the medial tritocerebrum around the periesophageal neuropils and in the gnathal ganglion, a varicose branch extends dorsally, via the median bundle, to the superior medial protocerebrum (Selcho et al., 2018). It has presynapses, postsynapses and peptidergic (Pdf) release sites in the subesophageal zone and the superior medial protocerebrum (Selcho et al., 2018).

Identifier: FBbt:00003766
Synonyms: PDF-Tri; PDFTri; pigment-dispersing hormone-immunoreactive neuron close to tritocerebrum
Parent terms: is a adult subesophageal zone output neuron; is a adult Pdf neuron; part of adult brain

Genes expressed here (1):
- Pdf (Pigment-dispersing factor): (adult stage, immunohistochemistry) PMID:9530835; (adult stage, immunohistochemistry) PMID:10619432; 4 more
